NRF2 31884422 ChIP-Seq A549 Human Lung Carcinoma
Homo sapiens, Enrichr library ChEA 2022

Study: PMID:31884422
Set type: target genes near binding peaks of a transcription factor in ChIP experiments
Resource: https://maayanlab.cloud/chea3/

Genes (1563):
AADAC AAMP AASDH ABCA5 ABCA9 ABCB6 ABCB9 ABCC1 ABCC12 ABCC2 ABCC3 ABHD4 ABHD5 ABI3BP ABL2 ABRA ABTB2 ACACB ACKR5 ACTC1 ACTL7A ACTN1 ACTN4 ACTR3B ACVR2A
ACYP2 ADAM12 ADAM28 ADAM9 ADAMTS12 ADAMTS17 ADAMTSL3 ADAT2 ADCY10 ADCY6 ADCY7 ADD2 ADH7 ADO ADRB3 ADRM1 ADSL AEBP2 AFF1 AGFG1 AHCYL1 AHR AK5 AKAP11 AKAP13
AKAP9 AKIRIN2 AKR1B1 AKR1B10 AKR1B15 AKR1C1 AKR1C2 AKR1C3 ALDH1A1 ALDH3A1 ALDH3A2 ALDOA ALG10 ALG12 ALG6 ALMS1 ALS2CL AMBP AMIGO2 AMN1 AMOTL2 ANAPC1 ANAPC16 ANGPT1 ANGPT4
ANGPTL3 ANK1 ANKLE2 ANKRD13D ANKRD30A ANKRD30BL ANKRD33B ANKRD55 ANO6 ANTXR1 ANXA1 ANXA10 ANXA2 AOX1 AP4E1 AP5Z1 APTX AQP11 AQR AR ARAP2 ARC ARF3 ARHGAP12 ARHGAP27
ARHGAP31 ARHGAP42 ARHGDIA ARHGEF16 ARHGEF28 ARHGEF3 ARL14EP ARL4C ARPP19 ARRDC2 ASAP1 ASH1L ASPG ATAD2B ATE1 ATG14 ATG16L2 ATP11B ATP4B ATP6V0A1 ATP6V1H ATP7A ATP9A ATXN1 ATXN7L1
AUTS2 AVL9 B3GALNT2 B3GALT2 B4GALT5 B9D1 BACH1 BAG2 BAG3 BAIAP2L1 BAMBI BATF BAZ2A BCAM BCAN BCAR3 BCDIN3D BCL2L10 BCL2L13 BCL3 BCOR BEND5 BEND6 BICD1 BID
BIN1 BIRC7 BLK BLOC1S4 BLVRB BMP10 BMPR1B BOC BOD1L1 BPHL BRD2 BTBD10 BTBD16 BTBD18 BTBD7 BTC BTD C1QL3 C2CD3 C4BPB CA12 CABP2 CACNG6 CACNG7 CALB1
CALM1 CALM2 CALML6 CAMK2D CAMSAP3 CAND2 CAPN2 CAPRIN1 CARD11 CARD14 CAT CAV2 CBLB CBS CBX4 CCDC141 CCDC40 CCDC73 CCDC77 CCDC81 CCDC90B CCND3 CCNG1 CCNJL CCNL2
CCR3 CCR4 CD177 CD27 CD44 CD53 CD68 CD86 CD96 CDC42BPA CDC42EP4 CDC5L CDCA7L CDH18 CDH6 CDK12 CDK17 CDK5RAP2 CDK5RAP3 CDK6 CDKL5 CDKN3 CDR2L CDV3 CEACAM16
CEBPA CEBPD CEBPZ CELF6 CELSR1 CELSR2 CENPF CENPN CENPO CEP112 CEP128 CEP290 CEP70 CEP85 CERK CES1 CFLAR CGNL1 CH25H CHAT CHCHD4 CHD3 CHD6 CHMP4B CHST8
CIDEC CIMAP3 CLASRP CLCF1 CLDN2 CLEC12B CLEC19A CLEC3B CLIP4 CLN8 CLPB CLTC CLU CNBP CNFN CNP CNTN1 COA1 COL12A1 COL4A3 COL4A4 COL4A6 COL5A1 COL5A3 COL7A1
COQ9 CORO1C CORO6 COX11 COX7A2L CP CPD CPEB2 CPLX2 CPNE3 CPOX CPSF2 CRADD CREB5 CREBZF CREG1 CRMP1 CROT CRTAM CSAD CSGALNACT1 CSNK1E CST3 CST7 CSTF2T
CTBP2 CTDP1 CTNNA3 CTNNB1 CTSG CTTN CTXN3 CWC15 CXADR CXCL13 CYB561 CYB5A CYB5R4 CYP24A1 CYP26A1 CYP26B1 CYP4F11 CYP4F2 CYP4F22 CYP4F3 CYTH1 CYTIP CYYR1 DAB2 DAP
DBNDD1 DCLK2 DCLK3 DCLRE1A DCUN1D4 DDHD1 DDR1 DDX1 DDX25 DENND4A DENR DGKD DHRS1 DHX57 DHX9 DIP2B DIS3L DLC1 DLD DLG1 DLG2 DLG3 DLG5 DMKN DMP1
DMRTC2 DMXL2 DNA2 DNAH10 DNAH11 DNAJA2 DNAJA4 DNAJB2 DNAJB4 DNAJB9 DNAJC1 DNAJC27 DNMT1 DNPEP DOCK10 DPEP2 DPF1 DPP10 DSC3 DSCC1 DSN1 DST DTD2 DTNB DTX1
DUOX1 DUSP1 DUSP14 DUSP19 DUSP4 DUSP5 DYNC1H1 EARS2 EBAG9 EBF1 ECHDC3 ECI2 EDEM2 EEA1 EEF1A1 EEIG1 EEPD1 EFNA5 EFR3A EGLN3 EHBP1 EIF2S3 EIF3J EIF4A3 EIF4B
EIF4G3 EIF5 ELAC2 ELF3 ELFN2 EMC3 EMC4 EMP2 ENC1 ENO1 EOMES EP400 EPB41L1 EPHA2 EPHX1 EPS8L3 ERCC6L2 EREG ERGIC2 ERMAP ERMP1 ERRFI1 ERVFRD-1 ESRRG ESYT2
ETFA ETFB ETV1 ETV4 EXOC6 EXOSC2 EXT1 EYA1 EYA4 F2RL2 FAF1 FAM110B FAM110C FAM120AOS FAM124B FAM13B FAM149A FAM161A FAM169A FAM177A1 FAM181A FAM184A FAM20A FAM219A FAM53A
FANCM FASN FBLIM1 FBLN1 FBN1 FBXO30 FBXO33 FBXO34 FBXW11 FCGBP FECH FEM1A FER FERMT1 FGD2 FGD6 FGF1 FGFR2 FHOD1 FIGNL2 FJX1 FKTN FLNB FLNC FLRT3
FMN2 FMNL2 FNDC3B FOSL1 FOXA1 FOXI1 FOXK1 FOXL1 FOXN2 FOXN3 FRK FSCN1 FSD1L FTH1 FTL FTMT FUNDC1 FXN FZD10 FZD7 GABPB2 GABRB3 GABRR3 GALE GALNT3
GALNT5 GALNT9 GAP43 GAPDH GAS1 GBE1 GCGR GCLC GCLM GCNT2 GCNT3 GDE1 GDF10 GDF11 GDF15 GDNF GEM GFOD1 GFRA2 GGTLC1 GIGYF1 GJA1 GJA5 GJD2 GK5
GLA GLDC GLI2 GLIS3 GLS GMNN GMPR GNA12 GNA13 GNAL GNAT3 GNB5 GNGT2 GNPNAT1 GORAB GOT2 GPC1 GPD2 GPI GPM6B GPR176 GPR179 GPR20 GPR26 GPR3
GPR35 GPRC5B GPRIN3 GPX2 GRAMD1B GREB1 GREM1 GRHL3 GRIA1 GRIK2 GRXCR1 GSDMC GSR GSTP1 GTF2A1 GTF2H1 GYG1 HABP2 HAPLN1 HAS2 HBE1 HCLS1 HDC HEBP1 HERPUD1
HES1 HEXA HGD HGF HGSNAT HHAT HHEX HIBADH HIF1A HJURP HMHB1 HMOX1 HNRNPD HNRNPH3 HORMAD2 HPCAL1 HPX HRG HS3ST3A1 HS3ST3B1 HSBP1 HSP90AA1 HSPA1B HSPG2 HSPH1
HTATIP2 HTR1D HTR1E HTR3B HTRA3 HUWE1 HYPK IER2 IER5L IFNA2 IFNB1 IFT140 IFT74 IGFBP3 IGFL4 IGFN1 IGSF22 IKBKG IL10 IL18R1 IL1A IL1R1 IL1R2 IL24 IL33
IL4R IL6ST IMPA2 INO80D INTS1 INTS4 INTS8 IPO7 IRF2BPL IRF7 IRS4 ISCA1 ITGB1 ITGB4 ITGBL1 ITPRIPL2 ITSN1 IVL IWS1 JAKMIP1 JAKMIP3 JARID2 JRK KANSL1 KAT6B
KBTBD2 KCNE4 KCNH2 KCNJ11 KCNK12 KCNMB3 KCNQ3 KCNV2 KCTD1 KCTD16 KDM2A KEAP1 KIF13A KIF14 KIF17 KIF2C KIF3C KIF7 KIFC3 KLC1 KLF12 KLF4 KLF5 KLHL21 KLHL31
KLHL35 KLHL38 KLK5 KPNB1 KRT3 KRT32 KRT33B KRT81 KRTAP1-5 KRTAP10-1 KRTAP10-2 KRTAP10-7 KRTAP10-8 KRTAP9-2 KTN1 KY KYNU LAMA2 LAMA3 LAMC1 LBR LCP1 LDHAL6B LDLRAD2 LGALS8
LGALS9 LGR6 LIF LIG4 LIX1 LMO2 LMO3 LOC728392 LOX LOXL4 LPAR1 LPIN1 LPP LRFN4 LRIF1 LRIG1 LRIG3 LRP12 LRP1B LRP6 LRP8 LRRC1 LRRC18 LRRC28 LRRC3
LRRC37A LRRC55 LRRC58 LRRC8B LRRC8C LRRC8D LRRIQ3 LRRN2 LRRTM1 LRRTM4 LSP1 LURAP1L LY9 LYN LYRM1 LYZL2 MAF MAFA MAFG MAGEB2 MAGEB6 MAGI3 MALL MALSU1 MAML3
MANBA MANSC4 MAP1A MAP1LC3B MAP1LC3C MAP2 MAP2K6 MAP3K1 MAPK10 MAPK13 MAPK8 MAPKBP1 MAPRE2 MARCKS MAST2 MAST4 MASTL MAVS MBOAT4 MCM10 MCM4 MCM5 MDFIC MDH2 ME1
MECOM MED27 MEGF9 MEIS1 MEMO1 METTL21A MFGE8 MFSD11 MGAT4C MGST1 MGST3 MIB1 MICU1 MKLN1 MKRN2 MLLT10 MLLT11 MLN MME MMP17 MMP24 MMP7 MMRN2 MMS22L MOB2
MOK MORF4L1 MPI MRO MRPL3 MRPL33 MRPS17 MSANTD3 MSI2 MSN MSRB2 MSX2 MTAP MTFMT MTHFD1 MTMR2 MTNR1B MUC17 MUC2 MYC MYEOV MYL4 MYO10 MYO15A MYO1B
MYO1D MYO1E MYO5C MYOCD MYOF MYOM2 MYT1L N4BP1 NACA2 NAIF1 NAMPT NANOS1 NAT10 NAV3 NBEA NBEAL1 NCALD NCAPD3 NCAPG2 NCAPH NCF2 NCKAP5 NCKIPSD NDE1 NDRG1
NDUFA1 NDUFAB1 NDUFAF4 NDUFB9 NDUFV2 NEDD4 NEDD4L NEFL NEIL3 NEK10 NEK3 NENF NES NET1 NEU4 NEUROD6 NFIA NFKB1 NFKBIA NFX1 NGLY1 NHSL3 NINJ2 NIPA2 NKAIN1
NKAIN3 NKX2-3 NKX6-1 NLN NMT2 NOC4L NOVA1 NPAS2 NPL NPR3 NPRL3 NPTX1 NQO1 NQO2 NR0B1 NR2E3 NR3C1 NR4A1 NR5A2 NRCAM NRG3 NRN1L NRP1 NRP2 NRTN
NRXN3 NSMAF NSUN4 NT5C NTM NTN4 NTPCR NUAK1 NUMBL NUP153 NUP188 NUP205 NUP93 NXPE3 NXPH3 OASL OAZ2 OC90 OLFML3 OPALIN OPN3 OPN5 OR10H3 OR10H4 OR11A1
OR11H6 OR13J1 OR1A2 OR1J4 OR2AG2 OR2B2 OR2G6 OR2H1 OR2J2 OR2T11 OR2V1 OR4A15 OR4D9 OR4F6 OR4M2 OR52A5 OR52J3 OR5A1 OR5AU1 OR6N1 OR6T1 OR7E24 OR7G1 OR8G1 OSBPL6
OSGIN1 OSGIN2 OTOF OTUD7A OXNAD1 OXR1 P2RY1 P2RY4 P2RY6 P4HA3 PABPC1 PABPC3 PACS1 PACSIN2 PAPSS2 PAQR5 PAQR9 PARD3 PARD6B PARN PARP9 PAWR PAX7 PC PCBP1
PCDH15 PCDH9 PCDHA10 PCDHAC2 PCDHGB4 PCIF1 PCYT1A PDCD5 PDCD6IP PDCL PDE1C PDE4D PDE8A PDGFA PDS5A PELI2 PFDN5 PFKFB3 PFKP PFN2 PGD PGPEP1L PGRMC2 PHF2 PIK3R1
PIM3 PIR PITHD1 PITPNM2 PITRM1 PKD1L1 PKM PKN2 PLB1 PLCG1 PLD4 PLD5 PLD6 PLEKHF1 PLEKHO1 PLK2 PLOD2 PLS1 PLXNC1 PMAIP1 PMF1-BGLAP PMP22 PNKD PNRC1 POC1B
PODXL POFUT3 POLE POLM POLR2E POLR3E POLRMT POU4F2 POU5F1B PPARGC1B PPCDC PPEF1 PPIF PPM1H PPP1CB PPP1R15A PPP1R15B PPP1R36 PPP2R1B PPP2R2B PRADC1 PRCC PRDM14 PRDM15 PRDM6
PRDX1 PRELID2 PREP PRG4 PRKACB PRKAG2 PRKCA PRMT1 PRMT3 PRNP PROC PROCA1 PRRC2C PRSS23 PRTFDC1 PSAP PSD3 PSMB5 PSMD5 PSPN PSTPIP1 PTCHD3 PTDSS1 PTEN PTGER2
PTGES PTGES3 PTGIS PTGR1 PTGS2 PTH2R PTHLH PTP4A3 PTPN23 PTPN4 PTPRB PTPRD PTPRJ PTPRS PUF60 PUM1 PUM2 PURA PVRIG PWP1 PYCR1 PYDC2 PYGB PYGO1 QRFPR
QRICH1 RAB10 RAB24 RAB35 RAB40B RAB5B RAD51AP2 RAD51B RAI14 RAP1GAP RAP2B RAPGEF2 RARA RASEF RASGEF1C RBBP8 RBFOX3 RBM20 RBM39 RBMS1 RBMS3 RBMXL3 RDH10 RDX RFC5
RFFL RFX3 RGR RGS20 RHEB RHOBTB1 RHOBTB3 RICTOR RIMS2 RIN2 RIN3 RND3 RNF113B RNF115 RNF167 RNF213 RNF217 ROBO1 ROBO4 RPH3A RPS11 RPS6KA5 RPTN RRAS2 RSL24D1
RSPH6A RSPO3 RSPO4 RSPRY1 RTN4 RUFY4 RUSC2 SACK1C SACK1D SALL1 SAMD4B SAMM50 SAT1 SAV1 SCAPER SCARB1 SCG2 SCGB1A1 SCHIP1 SDK1 SEC14L1 SEC23A SEC24A SEC61A1 SEL1L3
SEMA3A SEMA3C SEMA3E SEMA4F SEPTIN10 SEPTIN9 SERPIND1 SERTAD2 SETD7 SETDB1 SETX SFMBT2 SFN SFPQ SFRP4 SFXN5 SH2D1A SH2D4A SH2D6 SH3BP4 SH3GL1 SH3PXD2A SH3TC1 SH3TC2 SHB
SHC1 SHE SHISA3 SHISA9 SIK1 SIM1 SIRPD SIX2 SIX3 SKA3 SLC10A6 SLC18A2 SLC1A2 SLC1A5 SLC25A18 SLC25A30 SLC25A32 SLC26A11 SLC26A4 SLC26A7 SLC30A5 SLC35G2 SLC38A6 SLC39A10 SLC40A1
SLC41A1 SLC44A1 SLC45A1 SLC46A3 SLC48A1 SLC4A11 SLC5A10 SLC5A11 SLC6A3 SLC6A6 SLC7A11 SLC7A14 SLC7A5 SLC7A6OS SLC9A1 SLCO3A1 SLFN5 SLITRK2 SLITRK4 SLTM SMAD3 SMARCB1 SMARCD1 SMOX SMURF2
SMYD3 SNN SNRPG SNTG1 SNX5 SOAT1 SOCS5 SOCS6 SOST SOX17 SOX6 SOX9 SPACA3 SPANXN2 SPDYA SPECC1 SPG11 SPIN4 SPP1 SPP2 SPSB1 SPTBN1 SPTBN4 SQSTM1 SRBD1
SRC SRCIN1 SRGAP1 SRPK2 SRXN1 SSB SSH1 SSPN SSTR4 ST13 ST3GAL3 ST3GAL6 ST6GALNAC1 ST8SIA2 ST8SIA4 STAB1 STAB2 STAC STARD5 STC1 STH STIM2 STK10 STK17A STK25
STK32B STOX2 STT3B STX7 STXBP4 STYXL1 SUCNR1 SUN2 SUPT5H SUPT7L SUSD1 SV2C SVIL SYNDIG1 SYNE1 SYNJ2 SYNM SYPL1 SYT1 SYT4 TAB3 TACC2 TACR1 TACR2 TALDO1
TANK TAP2 TAT TBC1D1 TBC1D13 TBC1D14 TBC1D30 TBC1D5 TBC1D8 TBL1X TBX2 TBXAS1 TCEA3 TCF7L2 TCFL5 TDP2 TDRD5 TEAD1 TENM2 TES TESPA1 TEX12 TEX264 TFAP2C TFE3
TFF3 TGFA TGFBR2 TGIF1 TGM2 TGM4 TGOLN2 TGS1 THSD4 TICAM1 TIMM13 TIMP4 TINAG TJP1 TKT TLE1 TLN2 TLR6 TM4SF1 TM4SF19 TM4SF20 TM4SF4 TMC1 TMCC1 TMEM107
TMEM131 TMEM143 TMEM14B TMEM156 TMEM161A TMEM17 TMEM18 TMEM191C TMEM200B TMEM214 TMEM230 TMEM240 TMEM245 TMEM38B TMEM39A TMEM59 TMEM79 TMEM91 TMEM92 TMOD3 TMPPE TMPRSS15 TMTC3 TNFAIP3 TNFAIP8
TNFRSF1A TNFRSF25 TNFRSF8 TNFSF18 TNFSF9 TNPO1 TNS3 TOB1 TOP2B TOR3A TP53BP1 TPD52L1 TPH2 TPI1 TPK1 TPM4 TPST1 TRAPPC9 TRDN TRIB1 TRIB3 TRIL TRIM28 TRIM52 TRIM56
TRIP4 TRMT2A TRMT61A TRPM8 TSC22D1 TSKU TSPAN15 TSPAN3 TSPYL4 TTBK1 TTBK2 TTC23L TTC8 TTC9 TTLL4 TUBA4B TXLNG TXN TXNDC2 TXNRD1 TYK2 UACA UBAP1 UBE2H UBE2O
UBIAD1 UBP1 UBR3 UBR4 UCHL1 UCK2 UCN3 UEVLD UGDH UGGT1 UGT1A6 UNKL UPK1B UQCC5 USF1 USP10 USP11 USP25 USP40 USP44 UTRN UXS1 VAC14 VAPB VCP
VEGFC VENTX VEZF1 VEZT VKORC1L1 VMP1 VOPP1 VPS45 VPS53 VRK2 VRK3 VSIG1 VSIG8 WASF3 WBP11 WDR81 WDR83 WDR88 WNK1 WWTR1 XIRP2 XYLT1 YOD1 YWHAG YWHAZ
ZBTB20 ZBTB41 ZBTB5 ZC3H12A ZC3H4 ZC3HC1 ZDHHC14 ZDHHC24 ZFHX3 ZFP36 ZFP36L1 ZFP42 ZFR ZFX ZMYM3 ZMYND11 ZMYND8 ZNF114 ZNF143 ZNF19 ZNF217 ZNF24 ZNF273 ZNF280C ZNF284
ZNF3 ZNF317 ZNF331 ZNF347 ZNF438 ZNF44 ZNF442 ZNF469 ZNF48 ZNF496 ZNF501 ZNF507 ZNF525 ZNF526 ZNF532 ZNF563 ZNF567 ZNF57 ZNF575 ZNF600 ZNF605 ZNF609 ZNF652 ZNF671 ZNF703
ZNF718 ZNF729 ZNF746 ZNF763 ZNF813 ZNF91 ZNF98 ZNRF2 ZP3 ZPLD1 ZSWIM5 ZSWIM6 ZZZ3
